# Notch receptor processing, ligand-dependent

Organism: Homo sapiens
Source: Gene Ontology annotations
Aspect: biological process
Evidence codes: IDA direct assay

The proteolytic cleavages to the Notch protein that occur as a result of ligand binding. Ligand binding at the cell surface exposes an otherwise inaccessible cleavage site in the extracellular portion of Notch, which when cleaved releases a membrane-tethered form of the Notch intracellular domain. Subsequent cleavage within the transmembrane domain then leads to the release of the soluble Notch intracellular domain (NICD).

Genes annotated directly (1):
- PSEN2 (presenilin 2): involved in, IDA PMID:10497236; IDA PMID:27293189

Identifier: GO:0035333
Parent terms: is a membrane protein intracellular domain proteolysis; part of Notch signaling pathway; part of Notch receptor processing
